developmental and epileptic encephalopathy 93
Mus musculus, Alliance of Genome Resources disease annotations

A developmental and epileptic encephalopathy characterized by delayed psychomotor development, early-onset refractory seizures, and impaired intellectual development that has material basis in heterozygous mutation in the ATP6V1A gene on chromosome 3q13.31.

Identifier: DOID:0112275
Synonyms: DEE93; IECEE3; infantile or early childhood epileptic encephalopathy 3
Parent terms: is a autosomal dominant disease; is a developmental and epileptic encephalopathy
Evidence codes: IEA electronic annotation

Associated genes (1):
- Atp6v1a (ATPase, H+ transporting, lysosomal V1 subunit A): implicated via orthology, IEA based on ATP6V1A (Hsa)
